postsynaptic cytosol (GO:0099524)
Rattus norvegicus, miEAA, GO Annotations indirect mature

microRNAs (11):
- rno-miR-144-3p
- rno-miR-132-3p
- rno-miR-26b-5p
- rno-miR-290
- rno-miR-17-5p
- rno-miR-212-3p
- rno-miR-351-5p
- rno-miR-21-3p
- rno-miR-26a-5p
- rno-miR-216a-5p
- rno-miR-21-5p
